TG(18:0/22:6(4Z,7Z,10Z,13Z,16Z,19Z)/20:5(5Z,8Z,11Z,14Z,17Z))
Homo sapiens, Harmonizome dataset HMDB Metabolites of Enzymes

Link: http://www.hmdb.ca/metabolites/HMDB45447
Set type: metabolite
Association: protein-metabolite associations by manual literature curation
Measurement: association by literature curation

Genes (34):
- LIPF (lipase F, gastric type)
- APOC3 (apolipoprotein C3)
- P4HB (prolyl 4-hydroxylase subunit beta)
- LIPC (lipase C, hepatic type)
- CES1 (carboxylesterase 1)
- APOA1 (apolipoprotein A1)
- LIPE (lipase E, hormone sensitive type)
- CPT1A (carnitine palmitoyltransferase 1A)
- APOB (apolipoprotein B)
- MGLL (monoglyceride lipase)
- APOE (apolipoprotein E)
- LPL (lipoprotein lipase)
- DGAT2 (diacylglycerol O-acyltransferase 2)
- PNLIPRP1 (pancreatic lipase related protein 1)
- PNLIP (pancreatic lipase)
- CPT1B (carnitine palmitoyltransferase 1B)
- CD36 (CD36 molecule (CD36 blood group))
- APOA5 (apolipoprotein A5)
- MOGAT3 (monoacylglycerol O-acyltransferase 3)
- CETP (cholesteryl ester transfer protein)
- MOGAT1 (monoacylglycerol O-acyltransferase 1)
- PNLIPRP2 (pancreatic lipase related protein 2 (gene/pseudogene))
- MOGAT2 (monoacylglycerol O-acyltransferase 2)
- LIPA (lipase A, lysosomal acid type)
- PNPLA4 (patatin like domain 4, phospholipase and triacylglycerol lipase)
- PNPLA3 (patatin like domain 3, 1-acylglycerol-3-phosphate O-acyltransferase)
- SLC27A1 (solute carrier family 27 member 1)
- CEL (carboxyl ester lipase)
- PLB1 (phospholipase B1)
- APOA4 (apolipoprotein A4)
- MTTP (microsomal triglyceride transfer protein)
- CPT2 (carnitine palmitoyltransferase 2)
- DGAT1 (diacylglycerol O-acyltransferase 1)
- LIPG (lipase G, endothelial type)
